# L-ornithine transmembrane transport

Organism: Xenopus tropicalis
Source: Gene Ontology annotations
Aspect: biological process
Evidence codes: IBA biological aspect of ancestor

The directed movement of L-ornithine across a membrane.

Genes annotated directly (3):
- slc7a1 (solute carrier family 7 (cationic amino acid transporter, y+ system), member 1): involved in, IBA
- slc7a2.2 (solute carrier family 7 (cationic amino acid transporter, y+ system), member 2, gene 2): involved in, IBA
- slc7a2 (solute carrier family 7 member 2 gene 1): involved in, IBA

Further genes annotated to more specific terms (4):
LOC100495907, MGC108450, slc25a15.2, slc25a29

Identifier: GO:1903352
Parent terms: is a ornithine transport; is a L-alpha-amino acid transmembrane transport
Child terms with annotated genes: mitochondrial L-ornithine transmembrane transport (4)
